Organism: Homo sapiens
Source: Enrichr library lncHUB lncRNA Co-Expression
Set type: genes whose expression correlates most with the named gene across public RNA-seq samples
Resource: https://amp.pharm.mssm.edu/lnchub/

Genes (100):
- CT47A6 (cancer/testis antigen family 47 member A6)
- SLCO6A1 (solute carrier organic anion transporter family member 6A1)
- ITGA2B (integrin subunit alpha 2b)
- ETFB (electron transfer flavoprotein subunit beta)
- GLYCTK (glycerate kinase)
- APOH (apolipoprotein H)
- MST1 (macrophage stimulating 1)
- CCR3 (C-C motif chemokine receptor 3)
- SLC30A10 (solute carrier family 30 member 10)
- KRTAP20-4 (keratin associated protein 20-4)
- PCYT2 (phosphate cytidylyltransferase 2, ethanolamine)
- ACOT13 (acyl-CoA thioesterase 13)
- APOC4-APOC2 (APOC4-APOC2 readthrough (NMD candidate))
- SERPIND1 (serpin family D member 1)
- FCER1A (Fc epsilon receptor Ia)
- CT47A10 (cancer/testis antigen family 47 member A10)
- PAGE2B (PAGE family member 2B)
- RFPL4B (ret finger protein like 4B)
- APOA1 (apolipoprotein A1)
- ALB (albumin)
- CT47A3 (cancer/testis antigen family 47 member A3)
- AGXT (alanine--glyoxylate aminotransferase)
- KLB (klotho beta)
- GCKR (glucokinase regulator)
- ITIH2 (inter-alpha-trypsin inhibitor heavy chain 2)
- PAQR9 (progestin and adipoQ receptor family member 9)
- AKR1C8 (aldo-keto reductase family 1 member C8)
- CT47A11 (cancer/testis antigen family 47 member A11)
- AGT (angiotensinogen)
- SMIM9 (small integral membrane protein 9)
- CT47A1 (cancer/testis antigen family 47 member A1)
- GABRR3 (gamma-aminobutyric acid type A receptor subunit rho3)
- CT47A4 (cancer/testis antigen family 47 member A4)
- CRIP3 (cysteine rich protein 3)
- NPB (neuropeptide B)
- CT47A7 (cancer/testis antigen family 47 member A7)
- F5 (coagulation factor V)
- OR2J1 (olfactory receptor family 2 subfamily J member 1)
- KNG1 (kininogen 1)
- APOM (apolipoprotein M)
- SUMO4 (small ubiquitin like modifier 4)
- GALT (galactose-1-phosphate uridylyltransferase)
- APOC1 (apolipoprotein C1)
- AMBP (alpha-1-microglobulin/bikunin precursor)
- GOLT1A (golgi transport 1A)
- APOA2 (apolipoprotein A2)
- QPCTL (glutaminyl-peptide cyclotransferase like)
- THPO (thrombopoietin)
- SSX1 (SSX family member 1)
- RBPJL (recombination signal binding protein for immunoglobulin kappa J region like)
- SMLR1 (small leucine rich protein 1)
- LGALS14 (galectin 14)
- CT47A9 (cancer/testis antigen family 47 member A9)
- APOC2 (apolipoprotein C2)
- GC (GC vitamin D binding protein)
- FKBP1B (FKBP prolyl isomerase 1B)
- F10 (coagulation factor X)
- TUBA3C (tubulin alpha 3c)
- DEFB133 (defensin beta 133 (pseudogene))
- COX7B2 (cytochrome c oxidase subunit 7B2)
- MAGEC3 (MAGE family member C3)
- WNK3 (WNK lysine deficient protein kinase 3)
- DUXA (double homeobox A)
- THYN1 (thymocyte nuclear protein 1)
- AFP (alpha fetoprotein)
- ITIH3 (inter-alpha-trypsin inhibitor heavy chain 3)
- NAA11 (N-alpha-acetyltransferase 11, NatA catalytic subunit)
- AHSG (alpha 2-HS glycoprotein)
- PROC (protein C, inactivator of coagulation factors Va and VIIIa)
- DCAF8L2 (DDB1 and CUL4 associated factor 8 like 2)
- RYR3 (ryanodine receptor 3)
- CT47A2 (cancer/testis antigen family 47 member A2)
- RHAG (Rh associated glycoprotein)
- CFHR1 (complement factor H related 1)
- ACAD8 (acyl-CoA dehydrogenase family member 8)
- TF (transferrin)
- PPP4R3C (protein phosphatase 4 regulatory subunit 3C)
- PLIN5 (perilipin 5)
- CT47A5 (cancer/testis antigen family 47 member A5)
- ITIH1 (inter-alpha-trypsin inhibitor heavy chain 1)
- HS3ST4 (heparan sulfate-glucosamine 3-sulfotransferase 4)
- CYP2U1 (cytochrome P450 family 2 subfamily U member 1)
- CEBPA (CCAAT enhancer binding protein alpha)
- MBNL3 (muscleblind like splicing regulator 3)
- F2 (coagulation factor II, thrombin)
- CHKA (choline kinase alpha)
- PAGE1 (PAGE family member 1)
- ATF7IP2 (activating transcription factor 7 interacting protein 2)
- TNP1 (transition protein 1)
- CT47A12 (cancer/testis antigen family 47 member A12)
- CHST13 (carbohydrate sulfotransferase 13)
- CPB2 (carboxypeptidase B2)
- NCAPD3 (non-SMC condensin II complex subunit D3)
- A1CF (APOBEC1 complementation factor)
- AKR1C4 (aldo-keto reductase family 1 member C4)
- APOB (apolipoprotein B)
- KIRREL2 (kirre like nephrin family adhesion molecule 2)
- OR11L1 (olfactory receptor family 11 subfamily L member 1)
- STRC (stereocilin)
- CT47A8 (cancer/testis antigen family 47 member A8)

Gene set: LINC02770
